primary autosomal recessive microcephaly 9
Mus musculus, Alliance of Genome Resources disease annotations

A primary autosomal recessive microcephaly characterized by head circumference more than 3 standard deviations below the age- and sex-matched population mean and impaired intellectual development, with no other associated malformations and with no apparent etiology that has material basis in homozygous or compound heterozygous mutation in the CEP152 gene on chromosome 15q21.

Identifier: DOID:0070292
Synonyms: MCPH9
Parent terms: is a autosomal recessive primary microcephaly
Evidence codes: IEA electronic annotation

Associated genes (1):
- Cep152 (centrosomal protein 152): implicated via orthology, IEA based on CEP152 (Hsa)
